# Progenitor 2 2 Thion Et Al. 2018

Organism: Homo sapiens
Source: Enrichr library MAGNET 2023
Set type: genes differentially expressed in disease samples or models against controls
Resource: https://magnet-winterlab.herokuapp.com/

Genes (1467):
AACS, ABCB10, ABCB7, ABCD3, ABCF2, ABHD2, ABHD6, ABRACL, ACAP1, ACAP3, ACBD6, ACOT11, ACOT7, ACOT8, ACOX1, ACSF3, ACSL4, ACSS2, ACTN1, ACY1, ADA, ADAP1, ADAT1, ADAT2, ADD3,
ADH5, ADI1, ADPRHL1, ADRA2B, ADRM1, AEN, AFG3L1P, AFG3L2, AGFG2, AHCTF1, AHCY, AIFM1, AIMP2, AK2, AKAP10, AKAP13, AKIP1, AKT3, ALDH18A1, ALDH4A1, ALG13, ALKBH1, ALKBH2, ALKBH7, ALKBH8,
ALOX15, AMD1, AMTN, ANAPC5, ANAPC7, ANKRD37, ANKRD54, ANKS1B, ANP32A, ANXA4, ANXA9, AP1AR, AP1S3, AP2B1, AP3M1, AP4S1, APEH, APEX1, APH1A, API5, APIP, APLF, AQR, ARAF, ARF6,
ARHGAP1, ARHGAP9, ARHGEF6, ARID5A, ARL16, ARL6IP4, ARL6IP5, ARL8A, ARMC6, ASB1, ASB4, ASXL1, ATAD3A, ATF6, ATG101, ATIC, ATM, ATP10A, ATP11B, ATP2A3, ATP4A, ATP5F1E, ATP5ME, ATP5MG, ATXN7L1,
AVEN, B3GALNT2, B3GNT7, B9D2, BABAM1, BAG2, BAG4, BARD1, BCCIP, BCKDK, BCL2L2, BCL3, BCL6, BCL7B, BCR, BCS1L, BEST1, BLOC1S5, BOP1, BPNT1, BRCC3, BRF2, BRMS1, BRWD3, BST1,
BTAF1, BTLA, BTNL2, BZW2, C1GALT1C1, CAAP1, CAB39L, CACNA1F, CAD, CALCOCO2, CAND1, CAPG, CARD11, CARD14, CARM1, CARS2, CASP2, CASZ1, CAT, CBX1, CBX3, CCDC102A, CCDC43, CCDC61, CCDC85B,
CCDC88A, CCNA2, CCNC, CCT4, CCT5, CCT7, CCZ1, CD2AP, CD2BP2, CD300LG, CD320, CD44, CD52, CDAN1, CDC123, CDC34, CDC37L1, CDC40, CDC42EP2, CDC42SE2, CDC5L, CDC73, CDCA4, CDCA7, CDK2AP1,
CDR2, CELF2, CENPM, CEP97, CES4A, CFAP20, CFAP210, CHCHD4, CHFR, CHID1, CHMP4B, CHST12, CHTOP, CIAPIN1, CIB1, CINP, CISD1, CKS1B, CLASP1, CLDN12, CLDN15, CLDN17, CLEC2D, CLEC4G, CLP1,
CLPP, CLTA, CLU, CLUH, CMC2, CMSS1, CNKSR2, CNN2, CNOT1, CNOT11, COG8, COIL, COMMD2, COPG2, COPS4, COPS7B, COQ3, COQ5, COQ6, CORIN, CORO1A, CORO2A, COX10, COX17, COX18,
COX20, COX4I2, COX7A2, COX7B, CPAP, CPNE1, CPOX, CPT2, CPTP, CREBZF, CRK, CRYBG3, CRYZL1, CSNK1G2, CSNK2A2, CSTF1, CSTF3, CTDP1, CTDSPL2, CTU2, CUTC, CWC15, CWC25, CWF19L1, CYB5B,
CYCS, CYFIP2, CYTIP, DAP3, DARS2, DAZAP1, DBR1, DCAF12, DCAF13, DCLRE1B, DCP1A, DCT, DCUN1D1, DCUN1D5, DDA1, DDT, DDX18, DDX19A, DDX19B, DDX21, DDX24, DDX27, DDX49, DDX50, DDX51,
DECR1, DENND3, DGAT2, DGKG, DHCR24, DHDDS, DHODH, DHX15, DHX16, DHX37, DHX38, DLD, DMKN, DMPK, DMWD, DNAAF2, DNAJA2, DNAJA3, DNAJC10, DNAJC17, DNAL1, DNLZ, DNMT3B, DPH2, DPH3,
DPM1, DRAP1, DRG1, DTD1, DTX2, DUS1L, DUS4L, DUSP19, DUSP7, DUT, DXO, DYM, DYNLL1, DYRK1A, E2F3, E2F4, EAPP, EARS2, EBNA1BP2, ECSIT, EDF1, EED, EEF1D, EEFSEC, EFHD1,
EID1, EIF1AD, EIF2B3, EIF2D, EIF2S2, EIF3A, EIF3B, EIF3C, EIF3D, EIF3G, EIF4E2, EIF4G2, EIF4H, EIF6, ELAC2, ELANE, ELF2, ELOVL1, ELOVL5, ELP2, ELP3, ELP5, EMC4, EMC8, EMD,
EME2, EMG1, EMID1, EML4, ENOPH1, ENTPD6, EPG5, EPHB4, EPM2AIP1, ERCC1, ERCC3, ERCC4, ERLIN1, ERLIN2, ERP29, ERP44, ESD, ETAA1, EXOSC1, EXOSC2, EXOSC3, EXOSC4, EXOSC5, EXOSC7, EXOSC8,
F10, F2RL3, FADD, FADS2, FAF1, FAM111A, FAM117A, FAM133B, FAM156A, FAM229B, FAM53C, FAM78A, FASTKD1, FASTKD3, FASTKD4, FASTKD5, FBXO3, FBXO31, FBXO36, FBXW2, FBXW7, FCF1, FDPS, FDXACB1, FDXR,
FGF22, FHL2, FIG4, FKBP11, FKBP1B, FKBP2, FKBP4, FLAD1, FLNB, FLT1, FLT4, FOCAD, FOXK1, FOXK2, FOXP1, FOXRED1, FPGS, FRAT2, FRG1, FRMD7, FRMD8, FTSJ1, FUBP1, FXN, FXYD2,
FYRD1, FZD1, FZR1, G3BP1, GABRB3, GADD45GIP1, GALNT3, GAPT, GAR1, GART, GATA3, GATB, GCAT, GCLM, GEMIN2, GEMIN4, GEMIN5, GET4, GFOD2, GGCT, GINS3, GIPC1, GKAP1, GLIPR1, GLRX3,
GLYCTK, GMDS, GMNN, GMPPB, GNB1L, GNB4, GNE, GNG5, GNL1, GNL2, GNL3L, GOPC, GORASP2, GOT2, GPATCH11, GPD2, GPHN, GPN1, GPN2, GPR171, GPR20, GPRASP1, GRAMD4, GRHPR, GRIA3,
GRIK4, GRPEL1, GRWD1, GSK3B, GSPT1, GSR, GSTCD, GTF2B, GTF2E2, GTF2H3, GTF3A, GTF3C4, GTF3C6, GTPBP4, GUK1, GZF1, GZMM, HADHB, HAUS3, HAUS7, HAX1, HBS1L, HCFC1, HDHD3, HEATR1,
HELZ2, HES6, HHAT, HLCS, HMBS, HMGB1, HMMR, HNRNPA0, HNRNPD, HNRNPK, HNRNPUL1, HNRNPUL2, HOXA5, HP, HPCAL1, HR, HSCB, HSD11B1, HSD17B11, HSD17B7, HSPA4, HSPA4L, HSPBAP1, HUS1, HUWE1,
HYOU1, IARS1, IBA57, ICA1L, ICMT, IDE, IDH3A, IDI1, IFITM5, IFRD2, IFT20, IGF2BP1, IGF2BP2, IKBIP, IKBKE, IL18RAP, IMMP1L, IMP3, IMPA1, INF2, ING2, ING4, ING5, INO80C, INPP5B,
INTS10, INTS3, INTS4, INTS5, INTS8, INTU, IPMK, IPPK, IQCF5, ISCA2, ISG20L2, ISY1, ISYNA1, ITGA2B, ITPR1, IVL, JMJD6, JOSD1, KBTBD8, KCTD20, KCTD3, KDELR1, KDM8, KEL, KLF16,
KLHDC2, KLHDC3, KLHDC4, KLHL21, KLHL27, KLHL42, KMO, KPNA3, KPNB1, KPTN, KTI12, KYNU, L3MBTL2, LARP1, LARP1B, LARP7, LARS1, LAS1L, LBH, LBR, LCMT1, LCP2, LDHA, LIAS, LIG3,
LIMD2, LIMK1, LIMK2, LIN28A, LIN28B, LIN7C, LLGL2, LLPH, LMNB1, LMO4, LMTK2, LNPEP, LNX2, LPCAT4, LPP, LRRC1, LRRC14, LRRC28, LRRC34, LRRC40, LRRC41, LRRC59, LRRC8C, LRTM1, LRWD1,
LSG1, LSM1, LSM12, LSM14B, LSM2, LSM6, LSP1, LSS, LTB4R, LTN1, LUC7L, LUC7L2, LYAR, LYPLA1, LYPLA2, LYSET, LYSMD2, MAB21L2, MAD1L1, MAD2L1BP, MAFA, MAFK, MAGI3, MAGOH, MAGOHB,
MAK16, MAP2K1, MAP2K3, MAP3K4, MAPDA, MAPK13, MAPKAPK3, MAPRE1, MARS2, MAT2B, MC5R, MCCC1, MCEMP1, MCM3AP, MCMBP, MCPH1, MCRS1, MCTP1, ME1, ME2, MED11, MED14, MED18, MED19, MED21,
MED25, MED26, MED27, MED31, MED6, MED8, MEIS1, MEMO1, METTL1, METTL14, METTL24, METTL4, MFN1, MGARP, MGST2, MICALL2, MIER1, MIPEP, MIS18A, MIX23, MKLN1, MKRN2, MLEC, MLST8, MLX,
MND1, MOCS1, MORN5, MPL, MPO, MPP7, MPST, MRPL1, MRPL10, MRPL13, MRPL15, MRPL18, MRPL2, MRPL20, MRPL37, MRPL38, MRPL39, MRPL46, MRPL47, MRPL49, MRPL51, MRPL55, MRPL57, MRPS10, MRPS11,
MRPS17, MRPS18B, MRPS18C, MRPS22, MRPS26, MRPS30, MRPS31, MRPS34, MRPS6, MRPS7, MRPS9, MRTO4, MS4A3, MSH2, MSMO1, MSRB1, MTAP, MTERF4, MTG1, MTHFD2, MTMR1, MTMR14, MTPAP, MTRF1, MUTYH,
MYBBP1A, MYCBP, MYD88, MYG1, MYL11, MYL12A, MYO1G, NAA10, NAA25, NAA50, NACC1, NAE1, NAMPT, NAPSA, NAT10, NBN, NCAPG, NCBP2, NCCRP1, NCOA3, NCOA5, NCOA6, NDUFA5, NDUFAF1, NDUFAF5,
NDUFB2, NDUFB4, NDUFB5, NDUFB9, NDUFC2, NDUFV1, NELFA, NELFCD, NFATC3, NFE2, NFS1, NFYB, NFYC, NGDN, NIFK, NIN, NIPSNAP1, NIT2, NKRF, NLE1, NLN, NME7, NMNAT3, NOA1, NOB1,
NOC3L, NOC4L, NOL7, NOL8, NOMO1, NONO, NOP14, NOP2, NOP56, NOXRED1, NR2C2AP, NR6A1, NRF1, NRG1, NRG4, NSMCE2, NSUN2, NT5C, NT5C3A, NT5DC2, NT5M, NTHL1, NUBP1, NUBP2, NUCKS1,
NUDC, NUDCD1, NUDCD2, NUDT19, NUDT3, NUFIP2, NUP42, NUP88, NVL, ORC1, ORC4, OSR2, OTOG, OTUD6B, OXNAD1, P2RX1, PABIR2, PABPC4, PABPN1, PAFAH1B1, PAFAH1B2, PAICS, PAK1IP1, PAK4, PAM,
PANX1, PAPOLA, PARD6A, PARL, PARP2, PARP4, PASK, PAWR, PBRM1, PCCB, PCED1B, PCNA, PCNP, PCYOX1L, PDCD11, PDCD2, PDF, PDLIM1, PDSS1, PELP1, PEMT, PEX16, PEX6, PFAS, PFDN1,
PFDN2, PFDN4, PFKL, PGAM1, PGP, PHAX, PHF10, PHF12, PHF23, PHF5A, PHF8, PHGDH, PHYKPL, PI16, PIGL, PIGQ, PIGT, PIGW, PILRA, PITPNA, PITPNB, PKIG, PKMYT1, PKN3, PKP2,
PLAC8, PLEKHH1, PLRG1, PMM1, PMPCB, PMS1, PNKP, PNPT1, POLD3, POLDIP3, POLE4, POLR1B, POLR1D, POLR1E, POLR1G, POLR2H, POLR2J, POLR2M, POLR3B, POLR3C, POLR3G, POM121, POP1, PPA2, PPAN,
PPAT, PPID, PPIE, PPIF, PPIH, PPIL3, PPM1M, PPP1CC, PPP1R14B, PPP1R15B, PPP1R42, PPP1R8, PPP2R3C, PPP2R5A, PPP2R5D, PPP2R5E, PPP4R1, PPP6C, PPP6R3, PQBP1, PRADC1, PRAM1, PRDX1, PRELID2, PRKAG1,
PRKAR2A, PRKRIP1, PRKX, PRMT5, PRODH, PRPF19, PRPF3, PRPF38A, PRPF38B, PRPF6, PRPS1, PRR12, PRR3, PRR5, PRRC2C, PRTN3, PSMA2, PSMB10, PSMC6, PSMD1, PSMD11, PSMD13, PSMD14, PSMD4, PSMD6,
PSMD7, PSMD9, PSMF1, PSMG2, PSMG3, PSTK, PTAR1, PTBP1, PTBP3, PTCD2, PTGER3, PTGES3, PTPN12, PTPN7, PTPRC, PUS7L, PUSL1, PWP1, PWP2, PYCARD, PYCR2, QTRT1, RAB27A, RAB28, RAB34,
RAD1, RAD23B, RAD51, RAE1, RALGAPA1, RALGPS2, RALY, RANBP2, RARS2, RASSF4, RBBP4, RBBP6, RBBP7, RBM10, RBM14, RBM15, RBM19, RBM28, RBM38, RBM41, RBM45, RBM8A, RBMXL1, RBX1, RCC2,
RCHY1, RCL1, RDH12, REPS1, RER1, RFC4, RFWD3, RFX7, RGS14, RGS18, RGS19, RGSL1, RHBDD3, RHEBL1, RHNO1, RHOF, RHOT2, RIBC1, RIOK1, RNASEH2A, RNF115, RNF126, RNF168, RNF20, RNF220,
RNF25, RNF8, ROM1, RP9, RPAP1, RPAP3, RPF1, RPF2, RPIA, RPL23, RPL30, RPL31, RPL35, RPL38, RPL3L, RPL6, RPL7A, RPLP0, RPP14, RPP21, RPP30, RPP38, RPRD1A, RPRD1B, RPS19,
RPS6KA2, RPUSD3, RPUSD4, RRAGA, RRP12, RRP15, RRP8, RRP9, RRS1, RSL24D1, RSPH10B, RSU1, RTEL1, RTN4IP1, RWDD2B, S100A10, S100A6, S100A8, S100PBP, SAAL1, SALL4, SAMHD1, SAP30BP, SARNP, SART1,
SASH3, SAXO6, SBDS, SCAF8, SCFD1, SCNM1, SCO1, SDE2, SEC11A, SEC13, SEC22C, SEC61B, SEC62, SEH1L, SEL1L2, SELL, SEMA4B, SEPHS2, SERPINB10, SERPINB12, SERPINH1, SERTAD2, SETD6, SETD7, SETX,
SF3A3, SF3B4, SF3B6, SGK3, SH2D3C, SH3TC2, SHC1, SHCBP1, SHMT2, SIAH2, SIGIRR, SIPA1L3, SLC19A1, SLC20A2, SLC22A15, SLC22A5, SLC25A1, SLC25A12, SLC25A13, SLC25A15, SLC25A26, SLC25A32, SLC25A5, SLC2A1, SLC2A6,
SLC30A6, SLC35A4, SLC35D3, SLC39A8, SLC3A2, SLC43A1, SLC44A4, SLC4A1AP, SLC52A2, SLC5A6, SLC66A3, SLC7A2, SLC7A5, SLC7A6, SLC7A6OS, SLC9A6, SLPI, SLX9, SMARCD2, SMC3, SMIM11, SMIM13, SMIM3, SMN1, SMNDC1,
SMU1, SNAI3, SNIP1, SNRNP200, SNRNP25, SNRPC, SNUPN, SNX5, SNX7, SOCS4, SOCS7, SORL1, SOX3, SP7, SPAM1, SPIN4, SPN, SPR, SPRR2B, SPRYD3, SRA1, SRBD1, SREBF2, SRF, SRFBP1,
SRM, SRP19, SRP9, SRPK1, SRPRB, SRRM2, SRSF10, SRSF2, SRSF3, SRSF6, SSB, SSBP3, ST7, STAG1, STARD10, STARD5, STAT4, STC2, STK24, STK35, STRBP, STT3B, STX11, SUCLG1, SUDS3,
SUGT1, SUMF2, SUPV3L1, SURF1, SV2B, SWSAP1, SYCE2, SYMPK, SYNCRIP, SYNE3, SYNRG, TACO1, TAF11, TAF12, TAF15, TAF5L, TAF6, TAF6L, TAF7, TAF9B, TANC1, TAOK3, TARBP2, TARS1, TARS2,
TATDN2, TBC1D1, TBC1D2, TBC1D7, TBL2, TBL3, TBP, TCF20, TCOF1, TCTN2, TERF2, TES, TESPA1, TEX10, TFB1M, TFEC, TFPI, THAP1, THAP11, THAP4, THG1L, THOC3, THOP1, TIE1, TIMD4,
TIMM9, TIMMDC1, TIRAP, TKT, TLCD1, TLE6, TMED10, TMED9, TMEM11, TMEM120A, TMEM134, TMEM164, TMEM183A, TMEM201, TMEM203, TMEM209, TMEM214, TMEM216, TMEM229B, TMEM238, TMEM243, TMEM248, TMEM40, TMEM70, TMEM79,
TMPRSS7, TMSB10, TMSB4X, TMTC4, TNFSF14, TOMM40, TOMM5, TOMM6, TOMM70, TOP1MT, TOP2B, TOR1A, TOR3A, TPM2, TPR, TRAF4, TRAF7, TRAPPC5, TRDMT1, TREM1, TRIB3, TRIM33, TRIM35, TRIM37, TRIM45,
TRIM69, TRIM71, TRIP12, TRIP13, TRMT10C, TRMT2B, TRMT44, TRMT6, TRMT61A, TRRAP, TRUB1, TSC1, TSEN15, TSEN2, TSFM, TSLIG1, TSLIG3A, TSPAN32, TSPAN8, TSPO, TSSK6, TSTD2, TTC1, TTC27, TTC9C,
TTL, TTLL1, TTLL12, TTLL4, TTPAL, TUBA4A, TUBB2B, TUBD1, TUBG1, TULP3, TUT1, TWF2, TXNDC11, TXNL4B, TXNRD1, TYW1, U2AF1, U2AF1L4, U2AF2, UBAC1, UBASH3A, UBE2C, UBE2E1, UBE2F, UBE2N,
UBE2Q1, UBE2Q2, UBE2T, UBE2Z, UBE3D, UBFD1, UBIAD1, UBOX5, UBQLN4, UBR7, UBTD2, UBTF, UBXN1, UBXN11, UCK2, UHMK1, UHRF1, UIMC1, UNC119, URB2, URM1, USB1, USP10, USP25, USP39,
USP4, USPL1, UTP15, UTP6, UXT, VAPA, VAPB, VARS1, VCL, VMA12, VPS13C, VPS26B, VPS29, VPS4B, VPS52, VPS53, VRK1, VRK2, VTI1A, WARS1, WBP4, WDPCP, WDR12, WDR18, WDR25,
WDR43, WDR45B, WDR46, WDR53, WDR55, WDR59, WDR73, WDR74, WDR77, WEE1, WIZ, WTAP, XK, XRCC2, XRCC6, XRN2, XTBD1, YBEY, YBX3, YDJC, YLPM1, YRDC, YWHAE, ZBED4, ZBTB21,
ZBTB40, ZC3H14, ZC3HC1, ZCCHC3, ZDHHC12, ZDHHC15, ZDHHC16, ZDHHC3, ZEB2, ZMAT5, ZNF296, ZNF414, ZNF431, ZNHIT2, ZNHIT3, ZPR1, ZSWIM7
